Organism: Caenorhabditis elegans
Source: Gene Ontology annotations
Aspect: molecular function
Evidence codes: IBA biological aspect of ancestor

Genes annotated directly (2):
- pigb-1 (Mannosyltransferase): enables, IBA
- algn-9: enables, IBA

Further genes annotated to more specific terms (1):
algn-11

GO term: alpha-1,2-mannosyltransferase activity
Catalysis of the transfer of a mannose residue to an oligosaccharide, forming an alpha-(1->2) linkage.
Identifier: GO:0000026
Parent terms: is a mannosyltransferase activity
Child terms with annotated genes: GDP-Man:Man(3)GlcNAc(2)-PP-Dol alpha-1,2-mannosyltransferase activity (1); dol-P-Man:Man(8)GlcNAc(2)-PP-Dol alpha-1,2-mannosyltransferase activity (1); dol-P-Man:Man(6)GlcNAc(2)-PP-Dol alpha-1,2-mannosyltransferase activity (1)
